# KPNB1

Organism: Homo sapiens
Source: Harmonizome dataset Pathway Commons Protein-Protein Interactions
Set type: interacting protein
Association: protein-protein associations from low-throughput or high-throughput protein-protein interaction data
Measurement: association by data aggregation

karyopherin (importin) beta 1. Nucleocytoplasmic transport, a signal- and energy-dependent process, takes place through nuclear pore complexes embedded in the nuclear envelope. The import of proteins containing a nuclear localization signal (NLS) requires the NLS import receptor, a heterodimer of importin alpha and beta subunits also known as karyopherins. Importin alpha binds the NLS-containing cargo in the cytoplasm and importin beta docks the complex at the cytoplasmic side of the nuclear pore complex. In the presence of nucleoside triphosphates and the small GTP binding protein Ran, the complex moves into the nuclear pore complex and the importin subunits dissociate. Importin alpha enters the nucleoplasm with its passenger protein and importin beta remains at the pore. Interactions between importin beta and the FG repeats of nucleoporins are essential in translocation through the pore complex. The protein encoded by this gene is a member of the importin beta family. Two transcript variants encoding different isoforms have been found for this gene. [provided by RefSeq, Feb 2013] (NCBI Entrez Gene Database, 3837)

Genes (2606):
EXOC1, SF1, TOMM22, MYL12B, CAV1, TXN, TJP1, A1CF, TAF9, STX3, PRR4, UTP3, EPRS1, AP3D1, ARPC3, AFG3L2, H2BC18, MCM3, ATP5MF, PLIN3, RNPEP, AAAS, CAVIN1, WIZ, RUNX1T1,
DEFA1, NFATC2IP, ILK, DEFA3, KPNA2, AUH, HNRNPU, SSRP1, MARS1, LARS1, LEO1, PRKAR2A, MED14, BSN, EWSR1, CAPZA1, MRPL48, EEF1D, PRP4K, HNRNPH3, ACADVL, RPS2, ARF3, AP2B1, SSBP1,
NUP43, EIF6, NDUFAF4, UQCRC2, RARS1, CSN2, PTK2B, EXOSC10, ATP5MK, IQGAP1, NARS1, DHCR24, SCP2, CHTF18, GTF2B, FANCG, KIF11, CDC20, TUBB3, CHP1, STK24, VIM, USP24, YARS2, CAT,
H2AX, STMN1, FASTKD2, RRM1, EPN1, PRPS2, FUBP1, NUDT4, TWF1, KRT19, VCAM1, LIMA1, AK2, SMARCAD1, XRCC4, TIMM23, CHCHD3, GSDME, CAPRIN1, TARS2, PSMD5, SNAP29, RNH1, ENAH, SNX2,
CKAP5, GTF3C2, H1-4, ACP1, CLP1, RPL27A, COPS4, COQ8A, SRP54, RYK, ACTL6A, VDAC3, HSD17B4, TFAM, PTN, DDX23, MPP2, MRM1, EIF3I, AGR2, ASPH, MLF2, GTF2E2, OSBP, RUVBL2,
KIF21A, BUD31, SAMHD1, PPIL1, PTPN9, CDC42, MRPS26, EEF1A1, DYNLL1, CGGBP1, NUP107, TSLIG3A, COASY, RPS23, NACA, TRIM25, KRT32, BABAM1, CSTF2, RNF2, SNX4, ARCN1, H1-10, PPT1, DAP3,
TBK1, VPS33B, ITGB4, NASP, UBQLN1, TRIP13, PCBP2, NXF1, TTC9C, FHOD1, H2AC25, FGFR1, TMEM43, MARCKSL1, RAB1B, CDKN2A, H2BC13, CES2, SNRNP70, FLII, SLC25A6, RCN1, MYBBP1A, CNOT9, HSP90AA1,
STOML2, RALY, CUL2, LDHA, MED1, CCDC88C, ACBD5, DNAAF5, HSP90AB2P, HNRNPL, LYPLA1, NDUFV2, TNIK, CLK3, CSE1L, SRRM1, RPS14, PSD4, TSR1, TIAL1, PRDX1, PDHB, MYO5A, PLCD1, DHX30,
DUSP23, CNOT12, WAPL, EEF1A2, STK38, SRRT, MAP2K4, SNRPD2, VAMP8, EEFSEC, RPL27, H2AC14, CBX3, PFDN2, LYPLA2, GNAL, FKBP1A, NONO, BTAF1, PRRC2A, NDUFA2, MRPL43, SUGP2, AKAP8, NOP2,
TNFRSF1B, TRRAP, KRT81, NDUFS2, LSM2, NUP155, RPS25, TCP1, AIMP1, IGF2R, FN1, HNRNPH1, SLC3A2, BAG2, PAK4, PKM, ACTG2, CYTH2, UBL4A, DLST, C1QBP, KIF27, CLTC, G6PD, DDX41,
FERMT3, HEXIM2, CAPG, PC, THOC2, SERPINH1, FBXW8, PRDX3, HDHD5, RRP9, CPSF3, TOR1AIP1, STAT3, SHROOM3, DHX9, UMPS, PLK1, RBM3, TKFC, RELB, PTPN14, ATAD1, DMAP1, TRMT61A, RAD23A,
MSH2, AZI2, POLR2A, TUBB4B, STAT1, LAP3, CPT1A, LDHB, FHL2, ATP5ME, KRT77, KDM1A, NUP88, DIAPH3, FASN, SRPK1, GRB2, EIF4B, TAF15, GCN1, DHX8, SNU13, NOMO2, CNDP2, PTRH2,
NRDC, CCAR1, CHEK1, ZNF121, KLC2, ELMO2, RFT1, ARL8A, ATP2A3, AHNAK, OTULINL, EBNA1BP2, DDX18, GNA12, FGFBP1, RPL37A, ADNP, H1-5, HBG2, DDX20, SPATS2L, EIF4G3, NDC80, PTPN2, HSPB1,
MYH11, AP3B1, TUBG1, RAB1A, GANAB, HSPE1, WASF1, RPS26, RAB11A, SRPRA, HM13, ASS1, FAM162A, GRK2, GNB1L, BZW2, LMAN2, MACF1, SSR4, RPP30, PTER, SCAF8, MAD2L1, COMT, RACGAP1,
HK1, CTCF, SCO2, EPS8L2, HNRNPA2B1, LUC7L, SRSF2, NOM1, PELP1, NUP205, HSPA1L, INTS12, CUL5, SKI, VPS45, ACSL3, NAP1L4, PCCA, HNRNPK, CYTH1, HGF, MGMT, HEATR3, RBM26, CHD4,
HELLS, KRT10, FAM222B, TFRC, PNP, EED, RAE1, BMS1, PRPF31, CPSF6, UBR5, TRAF6, MEMO1, EGFR, TP53I3, PUS7, ECPAS, SERBP1, CSNK1A1, YLPM1, ATIC, POLR1A, S100A8, SNX3, ATP5F1C,
POLR2E, GNAI3, MRPL41, EPS15, HLTF, DNM2, PLS1, NCAPD2, PARP4, STAG1, RPS6, MRPL12, NUP98, MYO5C, PSMC1, MYOCD, RGPD6, BUB1, VARS1, CFL1, EIF3C, TUFM, MED16, NR2F2, RPL32,
HNRNPD, AIMP2, EIF4A3, MAGEE2, SAG, XRCC5, PDCD6IP, ATP2A2, PPP1CB, MED4, PRKAA1, KLC1, TBKBP1, PEG10, RPS6KB2, PSMG1, CORO1B, NRG1, ZNF875, NOP14, OLA1, EIF4G2, YWHAZ, GDI2, SLFN5,
PSMC2, DDX21, ATM, CSNK2A2, PPIG, RPL13, ARF1, DARS1, TUBB2A, TRUB1, CPNE3, MTREX, DNAJA4, TMED2, H3C2, SKP1, CLASP1, EPHX1, NFATC1, FASTKD4, DDX17, QKI, SEPTIN2, TOP1, MARK3,
RPL29, PEG3, VPS4A, JUP, CTPS2, RFX1, OGT, UBE3C, SIN3A, CDC5L, FLNA, STXBP5, IKBKG, PIP, KPNA1, PTMA, EXOC3, RPL10, ATAD3A, PSMB4, PCK2, PSMB6, TUBA1A, ZC3HC1, MRPS7,
KLC4, WFS1, ALDH2, SFPQ, HNRNPUL2, RPLP1, AGPAT5, SMARCC2, SUCLG1, XRCC6, RECQL, TAF12, TUBGCP4, ALDH3A2, TUBB6, TCOF1, GULP1, STK3, H2BC17, RAB14, TPX2, HSD17B12, IGF2BP1, MESD, HSP90B1,
RMI2, H3-4, ERCC1, MARCKS, COPZ1, SEH1L, CLGN, QARS, RPS6KA2, TMEM109, MRPL15, TAB1, S100A7, BPNT1, SF3B1, NUP210, IPO4, TAF8, NHS, RPL22, TRMT1L, PGK1, WEE1, SHMT2, SEC23B,
HKDC1, LARP4, NDUFB4, GSPT1, ANP32A, YEATS4, SNRPB, NAA38, ATP1A4, MRPS18C, OGDH, CST4, GNPAT, RPS24, LSM12, HSP90AB4P, CLCA1, NF1, SUMO3, STOM, RPL15, TSLIG2, SFXN1, ITGB2, RPS15,
UBE2S, SET, PCCB, PRTN3, CCDC124, TP53BP1, MRPL18, MCM5, BRIX1, VASP, POP1, DECR1, GEMIN6, SPOP, CDT1, HLA-H, TERF1, RPL35A, DPF2, TUBGCP3, NECAP2, SRP72, KIFC1, KRT18, TIMM44,
TBC1D4, RPS11, LYST, SLC27A2, GIGYF1, MAP3K11, UBR4, PLLP, CDH1, CIRBP, PPP6C, DNAJB6, EDC4, SPR, PPIB, CHD6, CLIC2, CTSD, NCOR2, UNC45A, MRPS12, HYOU1, ILF2, PDE4D, ANXA4,
LENG9, PSMD7, SMG1, SDAD1, IGLC2, TRAP1, WDCP, GSTO1, METTL13, IPO9, RAC2, RAB10, XPO4, ATP1A2, RFC2, SLC25A24, MCM6, HEBP2, NUP160, ALDH1B1, ATXN10, H2AC20, ZNF787, EPCAM, PSPC1,
ITGAV, MYH9, POLD1, ADD3, H3-5, SYNGR1, MAGT1, PHLDB1, AHCY, ACTBL2, RPS17, PMVK, PIGK, PRKDC, TK1, IGKC, IGFBP5, EPHB4, SFXN3, VPS4B, PSMD11, CYCS, SUPV3L1, ABAT, RHEB,
CELF2, NEFH, IPO13, LSM14A, ARL2, DTYMK, ZCCHC3, TANC2, HPSE, CCDC86, EIF2AK4, RAD50, OGDHL, PRRC1, PPIH, MDN1, UBE2C, ATG7, SUPT5H, SNHG32, SMC2, DTD1, HSPA4, SYNE1, RDX,
MSH6, RPL35, NAP1L1, PSMA6, PPL, PNKD, PTGFRN, CPNE1, CSNK1A1L, SCAMP3, GNAO1, ZW10, ATP6V1H, BCLAF1, LCK, NDUFA5, YWHAG, PTGES2, BID, STX4, PPFIA1, RRS1, TOMM34, SNX5, SEPTIN7,
SELENOS, PRKD3, EPB41L2, HSPA5, RNGTT, COL17A1, RAC1, AGFG1, PRKCB, RBM39, RBM4, PPP2R2A, AMFR, PYCR1, NR2F6, STAU1, PSMD2, COPS8, RPSA, ESF1, DAB2, ASF1A, RANBP1, DNAJC11, H2AC12,
ANLN, PLEC, COPS5, STXBP2, DNAJA1, HAUS7, EMD, UBD, GPI, APOL2, KRT4, NCKAP1, MCCC2, ANAPC7, JUN, LGALS3, ARRB1, H2AC19, ERGIC3, POLR2D, MINPP1, CSTF3, NIBAN2, PWP1, RAB21,
FKBP8, SNAPIN, SNX12, ARHGAP21, SKA3, LYZ, MME, GNA13, SGPL1, TJP3, RPS4Y1, CD2AP, TUBA3C, B3GAT3, ARF6, SMARCA4, SGTA, RFC1, AP1G2, COG1, CD4, CD99, DHRS2, LTN1, STIP1,
ALAD, PFKM, SEC31B, RIGI, TIAM1, LPCAT1, SNRNP40, CDK7, MROH1, CDK4, LMNB1, ATP5F1D, NOP58, NOTCH1, C3, SETX, LONP1, ERBB2, COX5A, EIF2B4, PDPK1, SRSF6, MTFMT, ATP2B1, SMARCD1,
NCSTN, SRP14, COPS7A, KIF2C, SNRPN, RALB, DLD, APBB1IP, RAB35, SH3BP1, LSM1, URB1, SLC25A5, HARS1, MRPS23, NUCLEOLIN, H2AC13, PNN, SERPINB6, HACD3, PICALM, RPS6KA3, AARS1, RUVBL1, WASHC2C,
CANX, NHERF2, DHRS7, RBBP7, UBL5, PAFAH1B3, COPS3, DOCK1, GRK3, IGF2BP2, CS, NDUFA9, ALG1, GOLGB1, MAP1B, PYGB, FERMT2, PIK3C2A, SFN, AICDA, ATP6V1C1, ANXA7, EIF3B, RTCA, ABCD3,
ANXA11, BRD4, RNF32-DT, KMT2D, EIF2S2, TRIM28, H2AC21, RAVER1, CNP, FNTA, GET4, GTF3C3, RFX5, SREK1, NOMO3, MICU1, RPS20, LMAN1, HSPA9, TNK1, SYMPK, IKBIP, HCFC2, PSMB3, LAMB2,
ACACA, SNUPN, DYNC1H1, ITGA5, PSTPIP2, EHD4, RRBP1, FLNB, SLC1A3, GATAD2B, GPS2, RPL17, NME1, SMC3, H4C6, KANK2, RPA1, TNS2, ARF5, GMPS, RPLP2, SRSF9, EML4, CTNNA1, DNAJC7,
ATRX, POLR3C, RPS15A, PPP2R5C, TAF3, OBI1, YES1, ARHGEF1, STRN3, NPLOC4, EIF3K, ZBTB7C, TPD52, GET3, HIRA, PSAP, FAF2, PAPOLA, STAT2, STAG2, IGFBP3, MCM7, IDH2, RPP38, TDRD5,
HSP90AB1, PINX1, AFG2B, MAP2K7, SCCPDH, LRWD1, MRPS27, AGBL1, MAGED2, MSN, DIS3, ATP6V1A, BUB1B, FUS, MYC, RCOR1, ERI1, NSUN2, PDIA4, GNAS, EPHA2, ALDH8A1, RAP2B, TTC1, LRP11,
AGPS, AKAP1, DNAJB1, RPS12, PMS2, CBS, TGM2, KRT85, MRPS18B, PRKACB, AUP1, PSMC4, COIL, YBX3, COX6C, RPL14, PGRMC2, MPHOSPH10, EIF3M, RSU1, GNB3, PPA1, DERL1, ABCD1, MRE11,
APEX1, U2SURP, PBXIP1, CCT7, YBEY, UBN1, H2AC4, MRPS9, FAR1, POP5, FLNC, SETD3, MCCC1, STRAP, GCDH, KRT5, ECT2, MYL1, PPP2R1A, SEC61A1, FCSK, PDS5A, ZRANB2, PARP1, DRG1,
COPS2, H2AZ2, TRIM21, HMGB3, PSMD14, SEC24C, PASK, UBAP2L, NOLC1, CFTR, SMARCE1, SRY, SMNDC1, NUSAP1, CAMKK2, DNAJC9, AIRE, PKP2, SKA1, CENPF, DDR1, ZNF460, SMARCA5, CARS1, CDK9,
HSPA8, MRPL13, CCDC47, ATP5MG, TPD52L2, GUF1, CDK11A, PTPN11, AXIN1, MAP4, MTDH, NCKAP1L, USP48, SAR1B, EXOC4, SLIRP, RTCB, LGALS4, SMURF1, NFIC, AURKB, EPB41, ASAH1, SRPK2, ZC3HAV1,
PPP2R2B, CUL1, RPL24, ATP1A3, BAZ1A, DYNC1LI2, SIK3, HSPA1B, PHGDH, DIAPH1, EIF4A1, DDB1, HSP90AA2P, CSK, RCC1, AFDN, MYL4, ADAMTSL4, PARVA, EIF4ENIF1, TNK2, FER, EIF2S3, DDX56, LTF,
MAPRE1, FIG4, KPNA4, SRSF11, PAICS, PPP2CB, CCT4, SMU1, RBM45, CHMP4B, SPART, ITPK1, SKA2, ST13, CCN1, TMPO, PDAP1, ARF4, SSUH2, ARHGAP1, VAC14, SNRPE, GNL2, H2BC11, SLC25A11,
TUBA4A, HAT1, XRN2, H1-2, GOT1, DDX52, RPA2, SARNP, SHANK2, MAP2K2, BMP2K, CTTN, LAMP1, DBR1, HSPA6, PKN1, IPO8, CHERP, GRK5, ACOX1, AFG2A, CEP97, ARFGEF2, TRIM29, UCHL5,
PCYOX1, MACROD1, NOA1, GYS1, WSB1, VAMP3, C11orf58, NIF3L1, IFRD1, TUBB, SEC63, ARG1, YTHDF2, PHKA2, EIF4E, SART3, PIN1, H2BC3, NUP153, DCTN2, EIF3G, CD81, U2AF1, FLOT2, ZNF281,
STON2, ABO, H2AC1, SAFB2, CDC42BPB, USO1, USP39, SNRPD3, PPP2R1B, RNF17, VAPA, NUP35, MAIP1, RPL4, UBC, GRWD1, RPS10, ALDH1L2, ACTN2, COMMD5, VPS28, EXOC2, CCT8, KPNA3, SACM1L,
ST13P4, PA2G4, MAPK14, ARID1A, ATP6V1E1, BICD2, AKAP8L, NOC3L, NUDT21, MYL12A, KIFBP, ARHGEF11, PRMT1, RBM14, ALB, LYPLAL1, RPL36, CARD10, MRPS14, PLS3, DOCK8, CNOT11, EMG1, IGHA1, TSG101,
GSTK1, PSMG2, EEF2, MTHFD1, POLR1C, NSF, MYO9A, RPS4X, MYO1F, COXFA4, RBM12, INTS3, TAGLN2, POLR3E, ETV6, COX17, GPATCH4, BCR, DNAJA3, RFC5, RPS13, NUDC, LRBA, UBA52, ZNF267,
TIMM10, VCP, BSG, HACL2, KIF4A, ORC2, TPI1, SNRPA, MYO1B, IGF2BP3, HDAC5, PCF11, RPL7, RAF1, ATP5PO, DNM1L, MRPS16, UBE2O, CHCHD1, GVINP1, INPPL1, COLGALT1, RALA, STAB1, CTNNB1,
HRNR, STX7, PSMD13, POLR2H, IFI16, EIF2D, NELFB, STAT5B, CCNB1, EIF5, PELO, ELP1, CDK2, ELOC, DDX50, PABPC4, MCM2, ALYREF, ARRB2, VPS36, LRRFIP1, NELFE, ANKHD1, TGM3, PCNT,
GTPBP10, SNW1, KRT33B, CDC73, GNA11, LARP4B, SEC23A, MRPS35, PECR, ADRB2, RFC3, EIF4A2, MPO, MOGS, MED12, HIC2, NUP54, PTBP2, DSP, KYNU, CBLB, GTPBP1, TMEM214, H2AJ, IKBKB,
DDX46, EFHD2, PPID, PABPC3, RPL5, CDC16, HK2, COPS7B, SLC25A13, SMARCA2, IDH3G, PPM1D, RPL30, LARP1, A2M, BAX, NUP42, SNAPC4, KRT16, MORF4L2, ELOB, ANP32B, ACAD9, PXN, RPL36A,
TARDBP, ATP5PD, PPIA, DDX27, RBM7, FAN1, PRMT5, TFPI, BCAP31, CAMK1D, FXR1, KIF5A, NAPA, TIMM50, NOS2, KRT17, AP1B1, LGALS3BP, CNOT3, DDX42, HNRNPH2, PSMB5, BRD7, MARK2, ACTA2,
SERPINB8, IK, TPP1, EHMT1, RPL26, BZW1, HEATR1, HNRNPLL, NME2, KHDRBS1, ESD, MRPS31, EEF1E1, SREBF2, TLN1, TIA1, STK4, G3BP2, SUPT16H, NSDHL, SF3A1, RBM19, NUF2, DSG1, MAP2K3,
DNM1, RPS21, GTF2I, RBM17, KNTC1, NSUN5, RRAS, ATXN2L, RBM42, PRPF40A, PIAS4, WDR5, MTA3, PSMD12, TERF2, RPL3, PRPF8, MORF4L1, RRP12, SOX9, KNL1, NDUFA8, UTP23, EEA1, SUGT1,
CSNK2B, GSK3B, USP10, HLA-B, GEMIN4, SSR1, RBM15, PTBP1, GART, ASNS, TRA2B, CDK3, DPYSL2, EIF4H, IFIT5, SENP3, KIF2A, POM121, COX4I1, PRKCD, PSMA3, EEF1A1P5, H2BC7, RNF130, DCD,
APOE, PGRMC1, DDX3Y, KRTCAP2, TUBB4A, H2BC12, NHP2, NUP58, ZC3H15, HNRNPM, ITGA4, ULK3, OPA1, FUBP3, SRI, ATP6V1B2, H2BC14, OPLAH, ATP2B3, EFNB1, KRT8, ACTA1, YWHAQ, NEDD4, SRP19,
SDCBP, ACTC1, ZFR, HSPA7, UBA1, GID8, TRIP12, PLAA, AKR1C1, SYK, RABL6, FBL, NAPG, NPM1, P4HB, RTRAF, MYL6, NOP53, ZNFX1, RING1, SMARCB1, CNOT1, SF3B2, MRPS34, LSM7,
BRD8, ACTR2, CASP3, CHMP2A, CDCA4, CALCOCO2, CLIC1, HSP90AA4P, RAP1B, ESYT1, CSTF1, R3HCC1, CAMK2D, EXOC5, MVP, C11ORF48, ADAP1, LSM14B, UFL1, MRTO4, CDC37, HCFC1, GNAI2, HBE1, RPLP0,
AURKA, NOP16, BACH1, GSTP1, WDR11, IARS1, ATP1B3, PSMB1, ZNF510, LAS1L, CLDN3, HDAC2, NIPSNAP1, CDKN2AIP, BCAR1, GFPT1, MYL6B, CDCP1, LDLRAP1, BROX, CLTB, RPS6KA4, KRT15, EP400, CCT6A,
NUP37, BOLA2, ABHD12, SAR1A, HBG1, ZNF33A, PHB1, ARGLU1, TTLL12, DAGLB, RAB6A, NACC1, VPS33A, IGHG2, NELFCD, MGME1, PNO1, CSNK2A1, FAR2, RPN1, SNRPB2, AP2A2, PAK1, COPG1, IDI1,
WDR18, PRDX4, GTPBP4, FAM120A, DDX5, HCLS1, CLPP, HBZ, DKC1, REPS1, HUWE1, ITCH, TARS1, PRXL2A, RIF1, RPL31, UPF2, APRT, VAT1, ACIN1, WNK1, NUTF2, PCNA, RBBP6, TECR,
MAP3K7, CAPN1, IST1, ADK, CHLSN, LARP7, HNRNPA1, ACSL4, FLOT1, RPS27, IDH3B, CYFIP2, LRRC59, PUM1, DCTN1, PABPC1, STK10, FDFT1, CCT5, ACSS2, ROCK2, FBXO22, ATR, SIPA1, NQO2,
EXOC7, SPTBN1, LBR, TAF10, SMC1A, PYCR3, DDOST, CHUK, KCTD12, IRS4, NOC4L, BAG6, ATP4A, PPM1A, CD46, RECQL4, RPL19, NAT1, IMP3, TBL2, PTPN23, ARHGAP8, LIMS1, EIF2B3, EXOSC6,
UBXN1, UBE2I, HP1BP3, CPSF2, NCBP2, RAB11B, PLA2G4A, CACYBP, ERH, VPS26A, TPM1, PLRG1, CDK1, RPL13A, SRP9, LSM3, AAK1, SLC25A18, RBM10, ALDOA, CDK5, IQGAP2, NKAP, PLCB3, SERPINB1,
SCYL1, IGHG1, SMAP1, NOP56, PUF60, GDI1, IQGAP3, RBM27, WASHC4, TRA2A, ZYX, PDHA1, CAD, RXRB, RHOG, CRYBG1, CNBP, HNRNPUL1, ATP5F1A, OTUB1, SCYL2, CLTA, PPP1CC, EIF3H, HNRNPA3,
HNRNPF, DGKE, TLE3, U2AF2, RPL26L1, KIF5B, GBE1, EIF3F, SNRPA1, ZCCHC8, PGM3, SPTLC1, RBBP5, FEN1, RPL23, ARL1, EIF3E, M6PR, PBRM1, THBS1, TTK, CDK12, STXBP3, RPS7, PDCD10,
SCRIB, PPP4C, ORC3, WDR33, MSI2, TANK, MSH3, ALDOC, SLC2A1, UBR2, CYFIP1, UBA5, PRKCSH, ABCE1, DDX39A, RPL38, ARHGDIB, UBE3A, HSPA12A, PAK5, PCMT1, SF3B5, ARHGEF7, P4HA1, FMR1,
H3C15, FBXW7, ISG15, ACSL5, TKT, BARD1, PLOD1, POTEE, NUP93, MLH1, PIK3R4, EHD1, PGAM5, RO60, SEC22B, RPS4Y2, HNRNPR, ABCF3, ARHGEF2, RPS8, TNPO1, NEK9, DDX54, BLM, NOP9,
UCK2, CYB5R3, SRSF1, ZC3H11A, AP3S1, STUB1, CAVIN3, MSH5, SPTAN1, GFPT2, CLTCL1, KRT13, SPIN3, G3BP1, UTP14A, ZNF638, PRKCA, GAK, AP2A1, CORO1C, CTNND1, MYO15B, EEF1G, SDF4, ARPC4,
RPL11, PSMA4, DNAJA2, PSMC3, POLD3, MAPK8, CAPZA2, RANBP2, FKBP4, DHX16, NCAPH, ACOT8, LRRC8C, SMAD2, GSN, FLG2, HIGD1A, ACTN1, PRKACA, RIOK1, CLPX, ARHGAP17, GNB1, RAD18, RAB5C,
TSPAN8, H2BC12L, GATAD2A, LUC7L2, ERCC3, UBE2L3, FBXO6, TRMT112, SEPTIN11, PSME3, CLINT1, AASS, NCOR1, MAP3K1, DNAJC13, PPM1B, RAN, RPL18A, LYAR, NCAPG, ATP2B2, LLGL2, DPM1, RHOC, NRIP1,
RPRD1B, H2BC9, IPO7, ZNG1F, PLOD3, TSLIG3B, SUN2, FIP1L1, DDX19B, RPS29, RPS28, SQSTM1, PSMD4, PRPF3, TOMM70, YWHAH, H2AC7, HIP1R, ELMO1, DYNC1LI1, CCP110, HADHA, SMCHD1, ARHGEF6, KTN1,
PHB2, RBM25, PFKL, CYRIA, MDC1, SH3GL2, DDX28, YTHDF3, PPIL4, POLDIP3, SF3B3, NUMA1, GTF3C1, LIN7C, UPF1, NADSYN1, RPS5, SNRPD1, PPP1CA, KPNA6, VCL, POLR2B, LANCL1, FERMT1, LAD1,
GPATCH8, DMBT1, GLMN, ACAT1, PTBP3, RARS2, COPG2, SOX15, NUFIP1, SLC25A12, CHD1L, DDX39B, UQCRC1, SNAP23, HDLBP, H1-0, SEC31A, AP2S1, TOX4, SRSF7, VPS51, KRT80, UBE2NL, IKBKE, GAPDH,
IRAK1, CNN2, RAP2C, TGS1, SF3A2, MTA2, ILF3, PIGS, COPS6, TRAPPC3, ING1, LRRK2, RPL21, TMEM205, FSCN1, GNL3, PAXIP1, EPPK1, RASSF5, SEC61B, CAPZB, WASHC5, CNOT10, TRPS1, KRT78,
SMARCC1, GEMIN5, THOC1, VRK1, WDR77, GTF3C4, HNF4A, KIDINS220, SART1, RPL12, GLUD1, IDH3A, CORO7, CASP10, DAD1, CHD7, MELK, NOC2L, TMX1, EEF1B2, CAPN2, MRPL9, TMOD2, MYO1E, PRPF6,
SNRNP200, SV2A, S100A11, ZMPSTE24, HBA2, SLK, CUL4B, HEXIM1, CCDC22, USP9X, SRRM2, SYNJ2BP, EXOSC4, WASF2, IDH1, DHX15, SNRPF, TCERG1, SRP68, RANGAP1, FAM222A, ACTN4, SPIN1, FAU, LRRC1,
CDK13, PRCC, TUBAL3, HSDL2, ZFP14, PURA, BYSL, TALDO1, RPL7A, NDUFS1, RNMT, GPN1, HNRNPA0, INPP4B, DAZAP1, DOCK5, ADCY8, TMED10, AQR, TNPO2, PFN1, ACTR1A, THRAP3, PGAM1, KRT6B,
RPS27L, GAR1, SMN2, PPP2CA, ATP2A1, MRPS22, PRKAG2, DDX19A, DHCR7, MRPS2, XPNPEP3, CLNS1A, USP7, PTGES3, PHF5A, PIK3R2, GRPEL1, CWC15, PARVB, BCAR3, KLHL7, RCN2, LCP1, GARS1, ACTB,
YBX1, GALE, SPEN, SSB, CDC23, SIK2, POLRMT, MRPL11, ACTR1B, CALML5, EXOSC5, MAP3K14, NQO1, H1-1, CRKL, MAD1L1, HTATSF1, CAMK2G, YTHDC2, SLC7A5, OAT, SRM, MYO1D, PI4KA, DDX3X,
RPL6, UBA7, NIBAN1, PTGS2, ILKAP, DHX29, HAX1, NUP214, CALU, S100A10, PTK2, CD9, NIPBL, RPL18, AIFM1, FARSA, MLLT11, PRRC2C, MYH14, SF3B4, FARSB, ARK2N, NMT1, CYTH3, MTHFD2,
COG4, TRADD, COPB1, ERAL1, PDLIM5, SUMO1, UBQLN2, PRSS1, ARAP1, MRPL40, TRMT6, RCC2, H1-3, SMAP2, BUB3, COPB2, TUBA1C, SORBS1, MBNL1, RAB15, PSMA5, MACROH2A1, INTS1, XPO5, HSPH1,
FKBP5, NCBP1, KRT7, CLIC5, NAA15, ATP5F1B, PPP2R2D, HSPG2, PES1, LMNA, MMS19, SGO2, EIF3L, RAB7A, CARD9, WRAP53, AP2M1, TNFAIP2, WRNIP1, THAP1, BUD23, ERCC6L, NOP10, DPY30, CTPS1,
KRT14, HMGB1, PTCD3, PGM2, PDCD6, ANXA1, EIF2S1, MAPK1, APEH, DSTN, VPS35, ANPEP, PNPLA6, HARS2, MYO18A, NFATC2, IMMT, SDHB, FAM186B, ANXA6, ATP1A1, SELENBP1, DYRK1B, CKAP4, IGLC1,
GNAT3, PPA2, SDHA, TMOD3, ERAP1, CPT2, DIDO1, FYTTD1, RPS3, DNM3, MLKL, ERLIN2, SNX1, RAPGEF3, CAPNS1, DHRS7B, TM9SF2, GRN, HLA-A, SARS1, MYH10, RPS18, YWHAE, PUS1, CKB,
CD44, SSR3, ELF2, CSDE1, DDRGK1, POLR3A, KTI12, PLEK2, TUBA1B, TPT1, MYO1C, ATAD3C, PDIA6, FANCD2, H3-3A, ACOT9, SERTAD4, MAPKAP1, CALM1, VTA1, HSPD1, PMS1, FAF1, MATR3, NTPCR,
API5, TNPO3, RPS9, S100A9, ESYT2, YY1, CELF1, TMEM33, GSK3A, EIF3A, ATP5PB, PIP4K2C, CHD8, MED12L, TMED9, PABPN1, NPEPPS, UBE2Q1, IPO5, PLCD3, RPS19, TTC27, RAB11FIP5, KIF5C, DYNC1I2,
RFC4, HADHB, NUAK1, NUP85, TPM3, KRT9, CLPB, TLN2, PEX19, ACOT13, NFYA, PIM1, RANBP9, ANKRD17, PDLIM7, ITGA2, TFG, NDUFS3, NLK, NCLN, HNRNPDL, MBD3, LSM6, RAD21, C19orf53,
XPO1, PSMC6, PPAN, CYB5B, NUP133, ALDH18A1, PSME4, FIS1, ATP2B4, KHSRP, TP53, ETFA, SURF4, KPNA5, NUP50, ATP5PF, MARK4, BABAM2, YWHAB, VSNL1, PSMD6, MRPS6, SLIT2, ELANE, RPL23A,
CCNT1, XPO7, GPRC5A, SRSF3, BCAS2, TAF5L, ANAPC1, ZWILCH, MYO9B, NOMO1, MRPS15, PDF, PUM3, CUL3, DUS3L, SRSF5, POLDIP2, WASHC3, CTSH, EPB41L3, MET, MAX, PAFAH1B2, TTC39B, HSD17B10,
ABCB7, POLR1G, TFB2M, MIF, RPL28, KRT1, PRPF4, DOCK2, NUP188, STARD10, SYNCRIP, KRT6A, RPL8, VDAC1, DPM3, ITGB1, MOB1A, SMAD3, OXSR1, KRT31, EZR, MAP7, SMAD4, HBS1L, CYRIB,
DDX47, ACSM3, POLR2I, PRPF19, NR2C2, SMC4, CSTB, CHI3L1, SUMO2, FAT1, COPA, CCT2, NDUFS7, LPCAT2, ECH1, ME2, POLR2C, MRGBP, POLR3D, MICU2, LETM1, ACLY, ATL3, MDH2, APOBEC3C,
HSPBP1, NDUFAF3, POGZ, CPSF1, RAB8A, CHCHD6, NAT10, SFI1, UBE2N, IDS, PSMC5, EHHADH, PRDX6, SND1, CDK2AP1, HDAC6, PDCD5, ACTG1, CDIPT, XPOT, NDUFA13, GPA33, LRPPRC, MCM4, TUBB1,
MKI67, DEPDC7, PKP3, SLC25A1, TUBGCP2, RBMX, INTS13, PDIA3, BRD2, ZFP91, MRPS28, ITGA3, DEFA4, SLC25A3, HMGB2, EPB41L1, GALK1, H2AC6, PUM2, ABCF1, DDX1, RPS6KA6, ITGA6, CUL4A, NUP62,
PSMB2, EFTUD2, UBB, TUBA3E, DCPH1, ARHGAP4, SLTM, FANCI, COPE, ETHE1, ANAPC2, TBL1XR1, CTSG, LMO7, PITPNB, INTS6, MEPCE, CPSF7, RPS6KA1, PPP5C, LASP1, SLC16A1, NIPSNAP2, PSMD1, NOB1,
PFKFB2, XPO6, RAB5A, PSMA1, KANSL1, DLAT, SIRT7, MDM2, SRSF4, LAMA5, H2BC5, HASPIN, CNOT2, CAND1, OSBPL8, YME1L1, SLC37A4, PSMA2, ZNF326, LIG3, ETF1, RPN2, VDAC2, NCAPD3, ACAA1,
PCM1, KRT2, NDN, CHD3, GNE, SRPRB, EXO1, AP3B2, MPP1, NUFIP2, GTF3C5, SEPTIN9, PHACTR4, LGALS1, WWP1, WDR1, SEC61A2, HNRNPAB, KARS1, HNRNPC, PSMD3, TYMS, EIF5B, SLC25A10, CPSF4,
PRKAA2, BCL7C, SF3A3, HDAC1, ACACB, ZC3H4, COBLL1, DCAF8, EIF3D, SCFD2, MAPK3, AKR7A2, INTS8, PDXK, SLC25A4, LDHAL6A, ARFIP1, DGKZ, CCT3, PPP1R10, RAB5B, UBE2M, WDR43, SHOC2, LRRC57,
CAP1, DSC1, SUB1, SHC1, SNRPC, NBN, SLC1A5, FNTB, PSMA7, COG6, MVB12A, ACTN3, RPS3A, MX1, PPP1R12A, AKT1, ANXA2, PCBP1, ARHGEF12, PLXNB2, ENO1, PRKAB1, RACK1, PKLR, RSL1D1,
IGLC6, PRDX2, CDC27, MRPS17, RPL10A, ZNHIT6, MRPL19, H1-6, DARS2, AIP, XRN1, TUBB8, TOP2A, PFKP, SQOR, GLRX3, ERLIN1, HMGA1, CEPT1, POLE, NHERF1, DIMT1, EIF4G1, PRKAB2, RBBP4,
ZNHIT3, PYCR2, MRPS11, ACO2, MYO6, ADD1, CBL, CALR, UGDH, GNA14, LRRC47, KRAS, SLC25A22, PRKAG1, ELAVL1, PTHLH, USP15, RPS16, CCDC85C, LRRC40, IMPDH2, MLEC, DDX6, ACTR3, APOA2,
NFKB2, TAOK1, PDZD8, TPR, H2BC15, PKN2

Link: http://www.ncbi.nlm.nih.gov/gene/3837
